# glial limiting end-foot

Organism: Homo sapiens
Source: Gene Ontology annotations
Aspect: cellular component
Evidence codes: IEA electronic annotation; ISS sequence or structural similarity

Terminal process of astrocyte that extends to the surface of the central nervous system. Together, glial limiting end-feet form the glial limiting membrane or glia limitans.

Genes annotated directly (3):
- SLC17A8 (solute carrier family 17 member 8): located in, IEA
- ADGRG1 (adhesion G protein-coupled receptor G1): located in, ISS; IEA
- EIF2S1 (eukaryotic translation initiation factor 2 subunit alpha): located in, IEA

Identifier: GO:0097451
Synonyms: glial limiting endfoot
Parent terms: is a astrocyte end-foot
